# AMPA selective glutamate receptor signaling pathway

Organism: Macaca mulatta
Source: Gene Ontology annotations
Aspect: biological process
Evidence codes: IEA electronic annotation

The series of molecular signals initiated by glutamate binding to an AMPA-selective glutamate receptor on the surface of the target cell, followed by the movement of ions through a channel in the receptor complex, and ending with the regulation of a downstream cellular process, e.g. transcription.

Genes annotated directly (1):
- ADRB2 (adrenoceptor beta 2): involved in, IEA

Identifier: GO:0098990
Parent terms: is a ionotropic glutamate receptor signaling pathway
